glial cell proliferation (GO:0014009)
Rattus norvegicus, miEAA, GO Annotations indirect mature

microRNAs (9):
rno-miR-34a-5p rno-miR-132-3p rno-let-7a-5p rno-miR-30b-5p rno-miR-93-5p rno-miR-30a-5p rno-miR-181a-5p rno-miR-30c-5p rno-miR-106b-5p
